euchromatin
Drosophila melanogaster, FlyBase phenotype annotations (phenotypic class, or the anatomical structure affected)

Genes whose perturbation gives this phenotype (1):
- JIL-1 (JIL-1 kinase): JIL-1<z2> PMID:11371341
